Cell type: CD8+ T cell, Esophagus
Species: Homo sapiens
Database: CellMarker 2.0
Cell Ontology: CL:0000625
Papers: scRNA-seq assessment of the human lung, spleen, and esophagus tissue stability after cold preservation. Genome biology 2020 (PMID 31892341)
Tissue: Esophagus
Condition: normal

Marker genes (3):
- CD4 (CD4 molecule): experiment (PMID 31892341)
- CD3E (CD3 epsilon subunit of T-cell receptor complex): experiment (PMID 31892341)
- CD8A (CD8 subunit alpha): experiment (PMID 31892341)
